Organism: Sus scrofa
Source: Gene Ontology annotations
Aspect: biological process
Evidence codes: IEA electronic annotation

Genes annotated directly (2):
- HAND2 (heart and neural crest derivatives expressed 2): involved in, IEA
- JAG1 (jagged canonical Notch ligand 1): involved in, IEA

Further genes annotated to more specific terms (4):
- EDNRA (endothelin receptor type A)
- CDC42 (cell division cycle 42)
- EDN1 (endothelin 1)
- PITX2 (paired like homeodomain 2)

GO term: cardiac neural crest cell development involved in outflow tract morphogenesis
The process aimed at the progression of a cardiac neural crest cell over time, from initial commitment of the cell to its specific fate, to the fully functional differentiated cell that contributes to the shaping of the outflow tract.
Identifier: GO:0061309
Parent terms: is a cardiac neural crest cell development involved in heart development; part of outflow tract morphogenesis
Child terms with annotated genes: cardiac neural crest cell migration involved in outflow tract morphogenesis (4)
